microRNA set: TMEM179
Species: Homo sapiens
Database: miEAA, NPInter mature

microRNAs (2):
hsa-miR-342-3p hsa-miR-377-3p
